Fc-epsilon receptor I complex
Macaca mulatta, Gene Ontology annotations

A protein complex composed of an Fc-epsilon RI alpha chain and an Fc-epsilon RI gamma chain dimer with or without an Fc-episilon RI beta chain and additional signaling components. The complex functions primarily as an activating receptor for IgE.

Identifier: GO:0032998
Synonyms: FceRI complex
Parent terms: is a Fc receptor complex
Aspect: cellular component
Evidence codes: IBA biological aspect of ancestor; IEA electronic annotation

Genes annotated directly (2):
- FCER1G (Fc epsilon receptor Ig): part of, IBA; IEA
- MS4A2 (membrane spanning 4-domains A2): part of, IBA
